Organism: Canis lupus familiaris
Source: Gene Ontology annotations
Aspect: biological process
Evidence codes: IEA electronic annotation

Genes annotated directly (1):
- PPP3CA (protein phosphatase 3 catalytic subunit alpha): involved in, IEA

GO term: negative regulation of angiotensin-activated signaling pathway
Any process that stops, prevents, or reduces the frequency, rate or extent of the angiotensin-activated signaling pathway.
Identifier: GO:0110062
Parent terms: is a negative regulation of G protein-coupled receptor signaling pathway; is a regulation of angiotensin-activated signaling pathway
Regulates: negatively regulates angiotensin-activated signaling pathway
